Organism: Homo sapiens
Source: Harmonizome dataset GlyGen Glycosylated Proteins
Set type: glycan
Association: protein-ligand (chemical) associations curated from protein association studies
Measurement: association by literature curation

Genes (62):
- ACE2 (angiotensin converting enzyme 2)
- APMAP (adipocyte plasma membrane associated protein)
- APOD (apolipoprotein D)
- AZGP1 (alpha-2-glycoprotein 1, zinc-binding)
- BACE1 (beta-secretase 1)
- BGN (biglycan)
- BTF3P11 (basic transcription factor 3 pseudogene 11)
- CBLN1 (cerebellin 1 precursor)
- CD4 (CD4 molecule)
- CELA3B (chymotrypsin like elastase 3B)
- CERS2 (ceramide synthase 2)
- CGA (glycoprotein hormones, alpha polypeptide)
- CGB3 (chorionic gonadotropin subunit beta 3)
- CHRDL2 (chordin like 2)
- CLU (clusterin)
- COL12A1 (collagen type XII alpha 1 chain)
- COL6A2 (collagen type VI alpha 2 chain)
- CSN1S1 (casein alpha s1)
- CTSC (cathepsin C)
- CTSD (cathepsin D)
- ECM1 (extracellular matrix protein 1)
- EPO (erythropoietin)
- F3 (coagulation factor III, tissue factor)
- FBLN2 (fibulin 2)
- FBN1 (fibrillin 1)
- FN1 (fibronectin 1)
- GPNMB (glycoprotein nmb)
- HP (haptoglobin)
- IGHD (immunoglobulin heavy constant delta)
- IGHE (immunoglobulin heavy constant epsilon)
- IGHG1 (immunoglobulin heavy constant gamma 1 (G1m marker))
- IGHG2 (immunoglobulin heavy constant gamma 2 (G2m marker))
- IGHG3 (immunoglobulin heavy constant gamma 3 (G3m marker))
- IGHG4 (immunoglobulin heavy constant gamma 4 (G4m marker))
- IGHM (immunoglobulin heavy constant mu)
- ITGA5 (integrin subunit alpha 5)
- ITGAL (integrin subunit alpha L)
- ITGB1 (integrin subunit beta 1)
- JCHAIN (joining chain of multimeric IgA and IgM)
- KLK3 (kallikrein related peptidase 3)
- LAMP1 (lysosome associated membrane protein 1)
- LAMP2 (lysosome associated membrane protein 2)
- LTF (lactotransferrin)
- MPO (myeloperoxidase)
- MUC5B (mucin 5B, oligomeric mucus/gel-forming)
- MXRA5 (matrix remodeling associated 5)
- NAGA (alpha-N-acetylgalactosaminidase)
- PIGR (polymeric immunoglobulin receptor)
- PIP (prolactin induced protein)
- PLTP (phospholipid transfer protein)
- PLXNC1 (plexin C1)
- POSTN (periostin)
- PPT1 (palmitoyl-protein thioesterase 1)
- PSAP (prosaposin)
- RHO (rhodopsin)
- SIGLEC7 (sialic acid binding Ig like lectin 7)
- SSR1 (signal sequence receptor subunit 1)
- THBS1 (thrombospondin 1)
- THBS2 (thrombospondin 2)
- TIMP1 (TIMP metallopeptidase inhibitor 1)
- TMEM106B (transmembrane protein 106B)
- VWF (von Willebrand factor)

Gene set: G29880MM
Link: https://glygen.org/glycan/G29880MM
